Organism: Homo sapiens
Source: Alliance of Genome Resources disease annotations
Evidence codes: IAGP association of genotype and phenotype

Associated genes (1):
- ORAI1 (ORAI calcium release-activated calcium modulator 1): implicated, IAGP

Disease: immunodeficiency 9
A T cell deficiency characterized by early onset of recurrent infections due to defective T-cell activation, ectodermal dysplasia, and congenital myopathy that has material basis in homozygous or compound heterozygous mutation in the ORAI1 gene, which encodes a subunit of the plasma membrane calcium channel CRAC, on chromosome 12q24.31.
Identifier: DOID:0111976
Synonyms: CID due to ORAI1 deficiency; combined immunodeficiency due to ORAI1 deficiency; IMD9; immune dysfunction with T-cell inactivation due to calcium entry defect 1
Parent terms: is a autosomal recessive disease; is a T cell deficiency; is a severe combined immunodeficiency
